# ZBTB41 (zinc finger and BTB domain containing 41)

Organism: Homo sapiens
Source: ChEA3 tissue library, osteoblast
Content: genes co-expressed with the factor in samples of this tissue

Co-expressed genes (300):
USP34, ZNF148, FRS2, ATG2B, MED13, DMXL1, TDRD3, ZYG11B, TRAPPC8, HECTD1, MYO9A, MIB1, INO80D, CEP350, BRWD1, SETX, RLIM, ACAP2, DNAJC13, RAP2A, SKIC3, WASHC4, DMXL2, DENND4C, ARHGAP12,
TENT2, SNX13, ANKIB1, ATMIN, ERCC6L2, USP9X, FBXL4, DENND1B, HAPSTR1, ZZZ3, RO60, SLC30A7, MKLN1, PYGO1, TAOK1, SLC39A9, ARFGEF1, WDR7, MGA, KMT2C, BLTP1, VCPIP1, USP24, TRPM7, SBNO1,
TNKS, PIK3C2A, SHPRH, OSBPL8, BIRC6, PIKFYVE, STXBP5, NBAS, BRD10, NCOA2, PTAR1, TTC3, ATL3, BNIP2, TOGARAM1, GPATCH2, UBE4A, MIER1, COP1, ZBED6, ATF2, ZMYM4, ZXDB, STRN, FER,
CHD9, SMG1, LNPEP, RP11-113D6.10, ANKRD12, ZNF638, VPS13D, ZC3H11A, SLFN5, SPG11, TRIM13, RB1CC1, ASH1L, CHIC1, ZFYVE9, PHF20L1, CSNK1G3, ZNF407, XRN1, TMX2P1, RICTOR, JMJD1C, KDM5A, RANBP2, LRRC58,
NUFIP2, ATAD2B, UBR5, ZNF652, BRAF, CPLANE1, ZNF708, RESF1, KIF27, LRBA, RNF169, FAM151B, USP45, ZNF780B, HERC1, ZNF800, VPS13C, HMBOX1, ZNF644, TULP4, CEP85L, ATM, SPOPL, HIPK3, CUL5,
N4BP2, WDFY3, ZNF236, ELK4, CAMK2D, GPATCH2L, VPS50, UBR2, PTPN14, ZXDA, ZNF252P, ZNF417, PDS5A, RBM12B, ZNF845, TECRL, PIK3CA, RAB3GAP2, ECPAS, USF3, ANKRD26, ZBTB37, ZNF570, UBE3A, AKAP9,
SEC31A, CASD1, RP11-484L7.2, TMEM33, DDHD1, TMTC3, PDP1, ALMS1, RIMKLBP2, KLF12, RASAL2, ZSCAN20, CSNK1A1, FBXO25, MAP3K2, ZNF81, STT3B, LCA5, ZNF518A, BTBD7, ANKRD36, ZFP30, MLH3, TET2, SMAD4,
ZNF836, ZNF221, ZBTB1, KANSL1L, PALS2, CRYBG3, DSEL, ZNF776, ZNF782, MYO1E, ZNF813, GPC6, TPP2, ZNF624, KIDINS220, SATB2, REST, TRIP11, CMTR2, BBS9, KIAA0825, DENND4A, ZBTB20, GDAP2, TNKS2,
CCDC171, ZNF805, PIAS2, KCTD18, DSE, EPC2, GAPVD1, MICU3, PPP3CA, ANGEL2, ARIH1, EBF1, MORC3, RBMS3, GCSAML, SLC4A7, AC000367.1, ZNF292, DDX6, EFR3A, ANKRD36C, DST, ZNF484, PTPN4, CFAP97,
BICC1, ZNF623, LINS1, JMY, MON2, VPS13B, ARFGEF2, AC092881.1, PRDM5, PLEKHM3, PHC3, ADGB, TRIM33, DYNC2H1, RLF, ZSCAN31, STAG1, CLTC, MYCBP2, THUMPD1, BLTP3B, ZNF573, EEA1, TXNRD3, NOTCH2,
ARID2, PAN3, PTEN, DYM, EXOC4, PDZD8, CSDE1, USP32, RALGAPA1, TTC34, ZNF587B, CDC42BPA, HSPE1P26, APPBP2, ZSCAN23, RAPGEF2, RP11-792A8.3, LRIG2, SMAD5, ZC2HC1A, BACH1, CDH11, TRPS1, TCP11L2, POFUT3,
FOXN2, MTDH, RELCH, HEATR5B, TBL1XR1, SLC16A7, IQGAP1, SNRK, SWT1, HOOK3, OPA1, ARHGEF12, TBC1D5, TRAPPC11, ANKRD18EP, AGGF1, URI1, SAYSD1, ZNF91, DDI2, SP3, SOCS6, RC3H1, PCM1, TOPORS
